# autosomal recessive limb-girdle muscular dystrophy type 2K

Organism: Rattus norvegicus
Source: Alliance of Genome Resources disease annotations
Evidence codes: IEA electronic annotation

An autosomal recessive limb-girdle muscular dystrophy that has material basis in homozygous or compound heterozygous mutation in the gene encoding protein O-mannosyltransferase (POMT1).

Associated genes (1):
- Pomt1 (protein-O-mannosyltransferase 1): implicated via orthology, IEA based on POMT1 (Hsa)

Identifier: DOID:0110297
Synonyms: autosomal recessive limb-girdle muscular dystrophy 11; LGMD2K; LGMDR11; limb-girdle muscular dystrophy-dystroglycanopathy, type C1; limb-girdle muscular dystrophy-intellectual disability syndrome; limb-girdle muscular dystrophy, type 2K
Parent terms: is a autosomal recessive limb-girdle muscular dystrophy
